Corneal curvature
Homo sapiens, Harmonizome dataset GWAS Catalog SNP-Phenotype Associations

Link: https://www.ebi.ac.uk/gwas/search?query=Corneal curvature
Set type: phenotype
Association: gene-phenotype associations by manual GWAS curation
Measurement: genetic association by data aggregation from genome-wide association and other genetic association studies

Genes (9):
- MTOR (mechanistic target of rapamycin kinase)
- RPL22P13 (ribosomal protein L22 pseudogene 13)
- RBP3 (retinol binding protein 3)
- PDGFRA (platelet derived growth factor receptor alpha)
- LOC729173
- SLC8A3 (solute carrier family 8 member A3)
- WIPF3 (WAS/WASL interacting protein family member 3)
- EIF2AK4 (eukaryotic translation initiation factor 2 alpha kinase 4)
- GABRG3 (gamma-aminobutyric acid type A receptor subunit gamma3)
